Gene list: SW48
Species: Homo sapiens
Database: Enrichr library DepMap WG CRISPR Screens Broad CellLines 2019
Set type: genes whose CRISPR knockout reduces the fitness of a cancer cell line
Resource: https://depmap.org/

Genes (354):
ABCA12 ABCB10 ABHD12B ABRA ABT1 ACD ADAT1 AHCYL1 AKR7A3 ANKRD11 ANKRD40 API5 ARID1B ARID3B ARMC6 ASF1A ASPM ATG4D ATP5MC1 ATP5PO ATP6V0D1 ATXN7L3 BCCIP BCL9L BIRC6
BORCS8 BRD2 BRD8 BSG BTBD9 BTF3 C3orf38 C8orf76 CAMLG CAPS CBFB CCDC137 CCDC30 CCP110 CDCA7L CDH15 CDK12 CDK4 CDK5RAP2 CDV3 CEBPA CEP152 CEP55 CEP68 CEP97
CHTOP CIC CILP2 CIRSR CIT CKAP2 CLDN9 CNIH1 CNPY4 COP1 COX10 COX18 CPAMD8 CPD CRAMP1 CREBBP CS CSDE1 CTAGE9 CTNNB1 CTSO CWC25 CYFIP1 CYP27B1 DCAF6
DCPS DDN DDX19B DERL2 DFFB DHFR2 DIDO1 DISP2 DNAJA1 DNAJB6 DNAJC19 DPF2 DPH2 DPPA2 DPPA3 DTD2 EAPP EEF1AKMT2 EIF4EBP1 EP300 EPC2 ESPN FAAP20 FAAP24 FAM219A
FBXO36 FBXW12 FERMT1 FIGNL1 FKBP4 FMO1 FOXM1 FPGS FSAF1 FZD2 GADD45G GIGYF1 GIGYF2 GOLGA8N GON4L GON7 GPATCH1 GPC2 GRAP2 GSK3A GTF2F1 GTF2H2 H1-2 H1-4 H2AC17
H2BC15 H3C1 HAAO HAPLN4 HASPIN HCFC1R1 HES7 HOMER3 HSD11B2 HYCC2 IL31RA ILK INO80B INO80C IPO5 IRS2 ITGAV ITGB5 JOSD1 JUNB KHDRBS1 KLF5 KLHDC8A KLHL10 KRT17
KRTAP10-9 KRTAP5-9 KXD1 LAMTOR1 LCE1E LENG1 LEO1 LIN37 LIN54 LLPH LRRC71 LSM10 LUC7L2 LYRM2 MAPK12 MAPRE1 MCRS1 MDM2 MEAF6 MED27 MED31 MEMO1 MEN1 MIMS1 MOGS
MORC2 MPHOSPH8 MRM2 MRPL22 MRPS28 MRPS30 MSL1 MT2A MTERF4 MTURN MXRA7 MYB MYCBP MYL6 MYT1L MZF1 NAA30 NAA40 NBPF15 NDUFA10 NDUFB3 NDUFS3 NFATC2IP NIPBL NOCT
NPIPB6 NPM3 NSMCE4A NSUN4 NTF4 NXT1 OGFOD1 OR1E2 OR6C6 PA2G4 PACSIN3 PAICS PALB2 PARL PARN PCGF6 PCNT PDCD6IP PEX26 PFAS PFDN4 PGLS PGPEP1 PHKG1 PIGS
PIGX PIK3CA PLEKHN1 PNKD POC1A POLR1G PPP4R3A PPP6R3 PRAMEF5 PRODH PRPF39 PSAT1 PSMD9 PSPC1 PTMA RAB18 RAD1 RAET1L RBM34 RBSN REST RFFL RMDN1 RND1 RNF181
RNF19B RPE65 RPIA RPL13A RPL22 RPL22L1 RPL26L1 RPS10 RRAS RSPH10B2 RTKN SAA1 SAP130 SCRN2 SDHAF1 SEPHS1 SERF2 SET SGPP1 SIGMAR1 SLBP SLC10A4 SLC2A1 SLC35G6 SLC3A2
SMUG1 SPAG5 SPATA31A5 SPRING1 SRD5A3 SREBF1 SRXN1 STAR SUCO SUPT20H TAF12 TAF13 TAF3 TAF9 TAPT1 TBC1D31 TBP TCF7L2 TCP10L TEFM TESK1 TFAP4 TFPT TIMM10B TIMM8B
TIPRL TMEM230 TMEM82 TNFRSF14 TNS3 TP53BP1 TPM2 TRAF2 TRIM37 TRIM9 TRIP12 TSC2 TSC22D2 TSLIG3C TSPAN31 TSSK6 TTC7A TUBA1A TUBA4A TUBD1 TUSC2 TVP23C TWF1 TXNDC17 TYW1B
UBE2Z UBIAD1 UPF3A USE1 USP4 UTP6 UXS1 VAC14 VPS39 VPS45 VPS72 WDR83 WDTC1 WRN XKR8 XRCC1 YAF2 YAP1 YJEFN3 ZBTB12 ZC3H13 ZDHHC17 ZFP57 ZFR ZMPSTE24
ZNF335 ZNF506 ZNHIT1 ZSWIM7
